Oral carcinoma
Homo sapiens, miEAA, MNDR precursor

microRNAs (4):
hsa-mir-21 hsa-mir-31 hsa-mir-345 hsa-mir-375
